CCL24 (Homo sapiens): relations recorded in curated interaction databases

CCL24 interacts with CCL13 (IntAct/BioGRID) [PMID 28381538]; CCL21 (IntAct/BioGRID) [PMID 28381538]; CCL5 (IntAct/BioGRID) [PMID 28381538]; CCR3 (DIP/HPRD) [PMID 10733106, 12218106]; CXCL11 (IntAct/BioGRID) [PMID 28381538]; EBF1 (IntAct) [PMID 33179750]; EBF3 (IntAct) [PMID 33179750]; ELF3 (IntAct) [PMID 33179750]; ETV7 (IntAct) [PMID 33179750]; HBP1 (IntAct) [PMID 33179750]; KLF17 (IntAct) [PMID 33179750]; KLF3 (IntAct) [PMID 33179750]; MAZ (IntAct) [PMID 33179750]; NR1I2 (IntAct) [PMID 33179750]; NR2C2 (IntAct) [PMID 33179750]; NR2F1 (IntAct) [PMID 33179750]; NR2F2 (IntAct) [PMID 33179750]; NR2F6 (IntAct) [PMID 33179750]; PLAGL1 (IntAct) [PMID 33179750]; RFX4 (IntAct) [PMID 33179750]; RIGI (BioGRID) [PMID 32513696]; RXRG (IntAct) [PMID 33179750]; SMAD4 (IntAct) [PMID 33179750]; SP4 (IntAct) [PMID 33179750]; SPIB (IntAct) [PMID 33179750].
CCL24 interacts with SPIC (IntAct) [PMID 33179750]; WT1 (IntAct) [PMID 33179750]; XCL1 (IntAct/BioGRID) [PMID 28381538]; ZBTB10 (IntAct) [PMID 33179750]; ZIC1 (IntAct) [PMID 33179750]; ZIC3 (IntAct) [PMID 33179750]; ZNF24 (IntAct) [PMID 33179750]; ZNF281 (IntAct) [PMID 33179750]; ZNF711 (IntAct) [PMID 33179750]; ZNF740 (IntAct) [PMID 33179750].